Organism: Homo sapiens
Source: Harmonizome dataset NURSA Protein Complexes
Set type: protein complex
Association: protein-protein complex associations by identification of protein in complex recovered using IP-MS
Measurement: protein complex by immuno-precipitation followed by mass spectrometry

Genes (139):
- NUMA1 (nuclear mitotic apparatus protein 1)
- SMARCD1 (SWI/SNF related BAF chromatin remodeling complex subunit D1)
- HSPB1 (heat shock protein family B (small) member 1)
- KPNA1 (karyopherin subunit alpha 1)
- TUBB (tubulin beta class I)
- BTBD16 (BTB domain containing 16)
- HSPA1B (heat shock protein family A (Hsp70) member 1B)
- PHGDH (phosphoglycerate dehydrogenase)
- SUMO4 (small ubiquitin like modifier 4)
- SNRPE (small nuclear ribonucleoprotein polypeptide E)
- HSPA8 (heat shock protein family A (Hsp70) member 8)
- GAPDH (glyceraldehyde-3-phosphate dehydrogenase)
- CD2BP2 (CD2 cytoplasmic tail binding protein 2)
- EIF4A3 (eukaryotic translation initiation factor 4A3)
- CCT4 (chaperonin containing TCP1 subunit 4)
- LUC7L3 (LUC7 like 3 pre-mRNA splicing factor)
- TARDBP (TAR DNA binding protein)
- MIEF2 (mitochondrial elongation factor 2)
- SAR1B (secretion associated Ras related GTPase 1B)
- TRIP13 (thyroid hormone receptor interactor 13)
- DDX39A (DExD-box helicase 39A)
- PRDX1 (peroxiredoxin 1)
- RELA (RELA proto-oncogene, NF-kB subunit)
- ZC3HC1 (zinc finger C3HC-type containing 1)
- FEN1 (flap structure-specific endonuclease 1)
- RACGAP1 (Rac GTPase activating protein 1)
- MATR3 (matrin 3)
- F2 (coagulation factor II, thrombin)
- WRNIP1 (WRN helicase interacting protein 1)
- HDAC2 (histone deacetylase 2)
- NTSR2 (neurotensin receptor 2)
- HNRNPK (heterogeneous nuclear ribonucleoprotein K)
- ANLN (anillin, actin binding protein)
- RPA1 (replication protein A1)
- LMNA (lamin A/C)
- YY1 (YY1 transcription factor)
- DDX6 (DEAD-box helicase 6)
- EHD4 (EH domain containing 4)
- GRB10 (growth factor receptor bound protein 10)
- DMAP1 (DNA methyltransferase 1 associated protein 1)
- RBM39 (RNA binding motif protein 39)
- GABPA (GA binding protein transcription factor subunit alpha)
- RAVER1 (ribonucleoprotein, PTB binding 1)
- WIPF1 (WAS/WASL interacting protein family member 1)
- KDM5D (lysine demethylase 5D)
- TUBA1C (tubulin alpha 1c)
- KDM5C (lysine demethylase 5C)
- ACTG2 (actin gamma 2, smooth muscle)
- CAMSAP2 (calmodulin regulated spectrin associated protein family member 2)
- CAMSAP3 (calmodulin regulated spectrin associated protein family member 3)
- ENO1 (enolase 1)
- MAGED2 (MAGE family member D2)
- SMARCE1 (SWI/SNF related BAF chromatin remodeling complex subunit E1)
- CCT5 (chaperonin containing TCP1 subunit 5)
- CCT8 (chaperonin containing TCP1 subunit 8)
- TBL1XR1 (TBL1X/Y related 1)
- ACTL6A (actin like 6A)
- MAD1L1 (mitotic arrest deficient 1 like 1)
- IGFALS (insulin like growth factor binding protein acid labile subunit)
- NONO (non-POU domain containing octamer binding)
- DDX17 (DEAD-box helicase 17)
- API5 (apoptosis inhibitor 5)
- TRAFD1 (TRAF-type zinc finger domain containing 1)
- CAMSAP1 (calmodulin regulated spectrin associated protein 1)
- RFC3 (replication factor C subunit 3)
- TSC22D2 (TSC22 domain family member 2)
- EEF1A1 (eukaryotic translation elongation factor 1 alpha 1)
- HELLS (helicase, lymphoid specific)
- HSP90AA1 (heat shock protein 90 alpha family class A member 1)
- DDX56 (DEAD-box helicase 56)
- KTN1 (kinectin 1)
- DDX19A (DEAD-box helicase 19A)
- PARP1 (poly(ADP-ribose) polymerase 1)
- PTBP1 (polypyrimidine tract binding protein 1)
- ENO3 (enolase 3)
- ZNF687 (zinc finger protein 687)
- UBA5 (ubiquitin like modifier activating enzyme 5)
- TUBB4B (tubulin beta 4B class IVb)
- ZMYND8 (zinc finger MYND-type containing 8)
- DDX3Y (DEAD-box helicase 3 Y-linked)
- ETS2 (ETS proto-oncogene 2, transcription factor)
- KPNB1 (karyopherin subunit beta 1)
- TPX2 (TPX2 microtubule nucleation factor)
- ACTC1 (actin alpha cardiac muscle 1)
- HNRNPH1 (heterogeneous nuclear ribonucleoprotein H1)
- PDCD10 (programmed cell death 10)
- TUBB6 (tubulin beta 6 class V)
- RPA2 (replication protein A2)
- SHC2 (SHC adaptor protein 2)
- PCBP1 (poly(rC) binding protein 1)
- HSPA5 (heat shock protein family A (Hsp70) member 5)
- RUVBL2 (RuvB like AAA ATPase 2)
- KIF23 (kinesin family member 23)
- SMARCD2 (SWI/SNF related BAF chromatin remodeling complex subunit D2)
- PCBP3 (poly(rC) binding protein 3)
- HSP90AB1 (heat shock protein 90 alpha family class B member 1)
- SYDE1 (synapse defective Rho GTPase activating protein 1)
- KLF4 (KLF transcription factor 4)
- TUBB2A (tubulin beta 2A class IIa)
- MSH6 (mutS homolog 6)
- NRBP1 (nuclear receptor binding protein 1)
- PUF60 (poly(U) binding splicing factor 60)
- CCT2 (chaperonin containing TCP1 subunit 2)
- SMC1A (structural maintenance of chromosomes 1A)
- TSC22D4 (TSC22 domain family member 4)
- HLTF (helicase like transcription factor)
- ALDOA (aldolase, fructose-bisphosphate A)
- HSPA6 (heat shock protein family A (Hsp70) member 6)
- DDX52 (DExD-box helicase 52)
- NOLC1 (nucleolar and coiled-body phosphoprotein 1)
- TUBB7P (tubulin beta 7 pseudogene)
- CAPZB (capping actin protein of muscle Z-line subunit beta)
- EIF4A2 (eukaryotic translation initiation factor 4A2)
- HSPD1 (heat shock protein family D (Hsp60) member 1)
- PFKP (phosphofructokinase, platelet)
- DDX5 (DEAD-box helicase 5)
- EIF4A1 (eukaryotic translation initiation factor 4A1)
- RFC2 (replication factor C subunit 2)
- NFATC2IP (nuclear factor of activated T cells 2 interacting protein)
- TCP1 (t-complex 1)
- PRPF31 (pre-mRNA processing factor 31)
- KLF5 (KLF transcription factor 5)
- HDAC1 (histone deacetylase 1)
- BYSL (bystin like)
- TPI1 (triosephosphate isomerase 1)
- HNRNPH2 (heterogeneous nuclear ribonucleoprotein H2)
- HSPA2 (heat shock protein family A (Hsp70) member 2)
- PCBP2 (poly(rC) binding protein 2)
- RBBP7 (RB binding protein 7, chromatin remodeling factor)
- POLR1C (RNA polymerase I and III subunit C)
- GTF2I (general transcription factor IIi)
- TUBA3E (tubulin alpha 3e)
- NFIC (nuclear factor I C)
- CCT7 (chaperonin containing TCP1 subunit 7)
- EEF1A2 (eukaryotic translation elongation factor 1 alpha 2)
- KPNA2 (karyopherin subunit alpha 2)
- PRSS55 (serine protease 55)
- KIFC1 (kinesin family member C1)
- RUVBL1 (RuvB like AAA ATPase 1)

Set: BL4485 (KDM5C)
